CAPNS1 (Homo sapiens): relations recorded in curated interaction databases

CAPNS1 interacts with AAR2 (BioGRID) [PMID 28515276]; ADRB2 (BioGRID) [PMID 23798571]; ADSS2 (BioGRID) [PMID 24981860]; AGR2 (BioGRID) [PMID 30575818]; AGTRAP (IntAct/BioGRID) [PMID 25416956]; ALDH1B1 (BioGRID) [PMID 31536960]; ALDH2 (BioGRID) [PMID 31536960]; ALDH7A1 (BioGRID) [PMID 22863883]; APEX1 (BioGRID) [PMID 22863883, 28986522]; ARHGEF6 (HPRD) [PMID 15611136]; ARR3 (IntAct/BioGRID/HPRD) [PMID 16169070]; ASNS (BioGRID) [PMID 22863883]; ATIC (BioGRID) [PMID 31536960]; ATP5MF (IntAct/BioGRID/HPRD) [PMID 16169070]; C1QBP (BioGRID) [PMID 31536960]; CAPN1 (BIND/IntAct/BioGRID/HPRD) [PMID 12358155, 12591934, 19712109, 26496610, 28514442, 33961781]; CAPN2 (BIND/IntAct/BioGRID) [PMID 10639123, 11517928, 11673052, 18519038, 33961781, 35831314]; CAPNS2 (IntAct/BioGRID) [PMID 26186194, 28514442, 33961781]; CAST (IntAct/HPRD) [PMID 12684003, 18519038]; CCNF (BioGRID) [PMID 33729478, 36114006]; CDC20 (BioGRID) [PMID 23443559]; CDC42 (BioGRID) [PMID 31478661]; CDC42BPB (BioGRID) [PMID 35831314]; CDK4 (IntAct/BioGRID/HPRD) [PMID 16169070]; CDK7 (BioGRID) [PMID 36042349].
CAPNS1 interacts with CFAP418 (IntAct/BioGRID) [PMID 27173435]; CFTR (IntAct) [PMID 17110338, 26618866, 31324722]; CLEC16A (BioGRID) [PMID 36538041]; CSPG4 (BioGRID) [PMID 22939629]; DCPS (BioGRID) [PMID 22863883]; DIABLO (BioGRID) [PMID 31536960]; DRG1 (IntAct/BioGRID/HPRD) [PMID 16169070]; DUSP19 (BioGRID) [PMID 27432908]; ECH1 (BioGRID) [PMID 31536960]; EFTUD2 (BioGRID) [PMID 28515276]; EIF5 (BioGRID) [PMID 22863883]; EMC1 (BioGRID) [PMID 27342126]; ERLIN2 (HPRD) [PMID 16169070]; ESR1 (BioGRID) [PMID 33731348]; F2RL1 (IntAct/BioGRID) [PMID 28298427]; FERMT2 (BioGRID) [PMID 22863883]; FH (BioGRID) [PMID 31536960]; FMR1 (IntAct) [PMID 31413325]; FN1 (BioGRID) [PMID 19738201]; FNTB (BioGRID) [PMID 26186194]; GAPDH (BioGRID) [PMID 22863883]; GET4 (IntAct/BioGRID/HPRD) [PMID 16169070]; GNAI3 (BioGRID) [PMID 22863883]; GNB2 (IntAct/BioGRID/HPRD) [PMID 16169070]; GRB2 (IntAct/BioGRID) [PMID 31980649].
CAPNS1 interacts with H1-4 (BioGRID) [PMID 35831314]; HSPA5 (BioGRID) [PMID 36042349]; HUWE1 (BioGRID) [PMID 25147182]; IARS2 (BioGRID) [PMID 31536960]; IL2RG (BioGRID/HPRD) [PMID 9326644]; ISOC1 (BioGRID) [PMID 22863883]; ITGA4 (BioGRID) [PMID 22623428]; KIF1B (BioGRID) [PMID 35831314]; KNG1 (BioGRID) [PMID 26186194]; LRRCC1 (IntAct) [PMID 16169070]; MAGEA3 (BioGRID) [PMID 31267705]; MAP4 (BioGRID) [PMID 35271311]; MAPT (IntAct) [PMID 35063084]; MAT2A (BioGRID) [PMID 22863883]; MAT2B (BioGRID) [PMID 22863883]; MEPCE (BioGRID) [PMID 17643375]; MYO1E (BioGRID) [PMID 22863883]; NEDD1 (BioGRID) [PMID 23443559]; NUDCD1 (IntAct) [PMID 29021621]; OGFOD1 (BioGRID) [PMID 22863883]; PAFAH1B1 (BioGRID) [PMID 22863883]; PAK2 (BioGRID) [PMID 22863883]; PCNA (IntAct) [PMID 26030842]; PDIA4 (BioGRID) [PMID 22863883]; PIH1D1 (BioGRID) [PMID 28515276].
CAPNS1 interacts with PLPBP (BioGRID) [PMID 22863883]; POU5F1 (BioGRID) [PMID 21151833]; PPARGC1A (BioGRID) [PMID 21988832]; PPP1CA (BioGRID) [PMID 22863883]; PRKN (BioGRID) [PMID 35987950]; PTMA (BioGRID) [PMID 22863883]; PTPN1 (IntAct) [PMID 19712109]; PTPN14 (IntAct) [PMID 22898364]; RAB1A (IntAct/BioGRID/HPRD) [PMID 16169070]; RAB7A (BioGRID) [PMID 34432599]; RAF1 (BioGRID) [PMID 36244648]; RASA1 (IntAct) [PMID 18761085]; RUVBL1 (BioGRID) [PMID 17643375]; SARNP (BioGRID) [PMID 24981860]; SHC1 (IntAct/BioGRID) [PMID 31980649]; SIL1 (IntAct) [PMID 31258504]; SMYD1 (IntAct/BioGRID) [PMID 24981860]; SPANXN4 (BioGRID) [PMID 33961781]; SPARC (BioGRID) [PMID 31536960]; SSBP1 (BioGRID) [PMID 31536960]; STAT3 (BioGRID) [PMID 21988832]; STK26 (BioGRID) [PMID 22863883]; TBCB (BioGRID) [PMID 22863883]; TENT5C (BioGRID) [PMID 32963011]; TERF1 (IntAct/BioGRID/HPRD) [PMID 16169070].
CAPNS1 interacts with TNF (IntAct/BioGRID) [PMID 26186194, 28514442, 33961781]; TRAF5 (IntAct/BioGRID) [PMID 21988832]; TRIM67 (BioGRID) [PMID 36215168]; TUBGCP2 (BioGRID) [PMID 23443559]; TUBGCP3 (BioGRID) [PMID 23443559]; UBA1 (BioGRID) [PMID 31536960]; USP1 (BioGRID) [PMID 23589330]; VCAM1 (IntAct/BioGRID) [PMID 19738201, 22623428]; VCP (BioGRID) [PMID 35562734]; WWP1 (BioGRID) [PMID 35264565]; WWP2 (BioGRID) [PMID 31048545]; YWHAE (BioGRID) [PMID 22863883, 31536960]; YWHAG (BioGRID) [PMID 22863883]; YWHAH (BioGRID) [PMID 22863883]; YWHAQ (BioGRID) [PMID 22863883]; YWHAZ (BioGRID) [PMID 22863883]; ZRANB1 (BioGRID) [PMID 35944360].
CAPNS1 is in a complex with CAPN1 (IntAct/CORUM) [PMID 8886026, 9271093, 10639123, 14681455, 16411745, 21849499 and 2 more]; CAPN2 (IntAct) [PMID 9271093, 10639123, 14681455, 21849499, 21864727, 22711986].